congenital nonspherocytic hemolytic anemia 6
Mus musculus, Alliance of Genome Resources disease annotations

A congenital nonspherocytic hemolytic anemia a mild form of glutathione synthetase deficiency characterized by hemolytic anemia and deficiency in GSH that is limited to the red blood cells, with nucleated cells able to maintain normal or near normal expression levels that has material basis in homozygous or compound heterozygous mutation in GSS on chromosome 20q11.22.

Identifier: DOID:0112252
Synonyms: CNSHA6; glutathione synthetase deficiency of erythrocytes; glutathione synthetase deficiency without 5-oxoprolinuria; GSSDE; hemolytic anemia due to glutathione synthetase deficiency; hemolytic anemia due to glutathione synthetase deficiency of erythrocytes
Parent terms: is a autosomal recessive disease; is a glutathione synthetase deficiency; is a congenital nonspherocytic hemolytic anemia
Evidence codes: IEA electronic annotation

Associated genes (1):
- Gss (glutathione synthetase): implicated via orthology, IEA based on GSS (Hsa)
